# FU97

Organism: Homo sapiens
Source: Harmonizome dataset DepMap CRISPR Gene Dependency
Set type: cell line
Association: gene-cell line associations by sensitivity of cell line to gene knockdown
Measurement: relative cell proliferation

Genes (709):
PASD1, SOX18, ZNF594, GHSR, ZFP3, SLC30A1, ATP11A, GGT6, MASP2, KLHL15, KLB, TRIM71, SLC2A7, CFAP107, NR5A2, PFKL, KCNAB2, RAMP2, SPSB1, PRPS1, FGFR4, TGIF2, TPPP, ANGPTL7, TNK2,
BHLHA9, KDM6A, ZNF704, RERE, C2orf80, GATA4, MTSS2, XPNPEP3, KDM3B, IL34, CAMTA2, TRIB1, KATNA1, ZNF23, HYAL1, AGTRAP, GPR6, PDE6B, CLEC17A, AXIN1, ZMYM4, PRAMEF12, SLC45A1, SLC52A1, MMADHC,
GIPC1, KMT2C, SKI, OR2C1, LSS, COQ6, LRRC3, WDCP, CCDC71, GPR157, IFT140, MPI, CYP4F12, HIC1, API5, TUBB3, CDH20, SERGEF, SQLE, MBOAT4, STOML2, CTRB1, TMEM126A, CLPP, VN1R2,
NCOR1, SLC12A5, C17orf67, YAF2, HOXB6, ZNF384, SPANXN1, MKS1, CPQ, ANKFY1, CYP1A2, MCRIP2, ESPN, PRR15L, SNX11, CIDEC, VN1R4, PTPRN2, TRPV1, FLI1, MTIF3, FAH, CTAGE1, C8orf58, TMPRSS6,
PHF13, TIAM2, HES2, GRM8, UTS2, PDGFRA, CYB5D2, MSLN, PITPNA, DFFA, CIROZ, PIANP, CPN2, LY86, CCR6, PRAMEF2, OLIG3, CSRP1, GDPD5, OSBPL2, H3-5, NMBR, ARSI, CHRNB1, CHAMP1,
PTX4, PDX1, SLC25A2, GGCT, HADHA, POMT2, OXSR1, IGF2BP1, FADS3, NPM3, TEF, IL17RE, SLC6A18, ZNF281, SSC4D, EXO5, AP1S1, PROM2, CXXC5, RBP7, ARF3, ZNF284, ACAN, HK1, YBEY,
GLG1, OGFR, PFKFB3, ALG12, PRIMA1, HSD17B2, FCSK, DDX17, CAMK2N2, ZNF232, CHST5, TAS2R3, IQSEC1, NME4, JHY, NCOA6, CNPPD1, MAFF, CTNS, ZBED6, ARHGAP29, RTL8C, DCP1B, WBP1L, PHF7,
SLIT1, TCF25, PIKFYVE, H1-7, AP1M1, CHGB, KRT18, ZNF19, TTLL2, COX8A, MS4A4A, FGF19, FDFT1, ABCB9, NR2E1, SLC17A9, MESP1, CALHM3, EOLA1, UCN2, CLPX, EPX, EIF2AK1, TMEM95, FGF21,
NUDT8, AHNAK, ALOX15, GPR31, CCR9, SMIM17, KRTAP5-9, STEAP3, FERD3L, NPHP4, TPM4, RILPL2, P2RX1, DTNB, SCARA5, PLEKHG5, SMAD7, OR51B6, SLC22A16, SFT2D1, PMS2, NDUFAF6, PARD6B, TECRL, IQCE,
SAMD7, H6PD, ARHGEF35, CACNA2D4, KIR3DL2, FAM162A, NT5DC3, SECTM1, FAM228A, HSPA1L, TRMT2A, ZNF655, CASZ1, SCGB1D4, ZDHHC16, MTF1, ABCC3, ZNF423, BEST1, AFP, KRTCAP2, SLCO4A1, PHACTR4, ZNF211, WFDC12,
ZC3HC1, SHISA5, TRAM2, CCDC33, CACNB2, NOXA1, CTDSPL, VPS8, ZNF445, SCG2, PARK7, NPAS4, FUT6, CEP72, FAT4, OTOG, LCE4A, OR1A1, CSF1R, JARID2, IL17B, SLC22A11, GATA6, APRT, ZNF142,
TTC21A, KLF6, ZDHHC11, YY2, ZNF879, NUDT11, ATN1, CALCOCO2, ASB16, ARFGEF2, ANAPC7, NGLY1, JPH4, FSCN2, PHACTR2, SLC7A14, TRIOBP, CELF4, PML, MGME1, P2RX5, SMUG1, EHHADH, ENO3, PXMP2,
C22orf23, TMEM102, EPS8L1, PM20D1, F12, MYBPH, ARIH2, LRRC41, FOXRED1, GRSF1, NLRP9, HPCAL4, TBKBP1, ATP2A3, WDR86, LRRC46, KCNG1, TSHZ2, OSGEPL1, MAPT, KLHL34, UGT2B11, AMT, HDHD5, SLC30A9,
RNFT2, DRC2, MNMIP1, MCF2L2, CHCHD5, GABRB2, FLRT2, SAPCD1, PPP4R4, MUSTN1, PSMD9, TSTD1, SLC35E2B, ASIC1, MGAT4B, FRS2, ZNF576, PFKM, SFXN2, CHST6, APBB1, FRMD1, TFB1M, RMND1, GP6,
PLLP, SCAF4, FOXP3, GPR84, HNF1B, C19orf67, CERT1, SKIDA1, TP53I11, C22orf31, OR4D1, FRMD3, CARD10, INSL4, NUBPL, PYCR1, CDK3, C6orf47, TNFRSF8, SLC27A1, ACSF2, TRIM24, ZNF317, ZNF17, CSDC2,
PIGC, NDUFA10, ARMC6, VSIG8, LEFTY1, LRRC45, ZYX, ACRBP, PRKAR1A, SCN11A, SLC31A1, VPS9D1, ALG9, NSMF, ZNF577, VAMP3, PGAM2, PRELID2, ZDBF2, NADK, MPHOSPH8, EVI5, RIMBP3, ARFGAP1, MTFMT,
CDC25A, NFU1, SLC2A4RG, CLSTN1, OR6C76, RNF19A, GPR160, OR2L5, LRRC14, NIM1K, ACBD3, JMJD4, CIMIP7, MRPL2, CD9, CASKIN2, LALBA, NDUFAF5, DNTT, TNIP2, TSSK6, ADAMTSL2, CAMP, EIF5A2, CORT,
FAM117A, SRPK3, ZNF771, PACS2, GP1BA, OR10AD1, CA4, DNAAF5, KCTD2, B3GNT4, MAGEA4, LPA, OR51Q1, HNRNPD, CHD5, HECA, B4GALNT3, HSD11B1L, PRSS37, RGMA, ITGAE, NDUFV2, DDX39A, PLCH2, OR10J5,
TAS1R1, PDCD6, OR8A1, FADS6, REXO2, TBC1D10C, SFRP5, SCGB1D1, SLC25A28, OR8B2, EME2, GRID1, CALB2, MTG1, CD300C, RERG, HES1, ZFP69, TMPRSS11E, KLHL24, ZNF606, NTSR1, FAAP20, SYT11, FLRT1,
PMM2, APOBEC1, FAXDC2, GNA14, CRELD1, PHOSPHO1, TRUB2, LRRC39, SLC6A12, ZEB1, ADIPOQ, LYSMD1, ALG3, SMARCD1, LRRN4CL, GDPD1, PCCB, GGA3, FRG2B, CD5L, CD80, GPR132, STAU2, METTL26, SPG7,
TEPSIN, TMUB2, SNX7, C10orf105, MMD2, NGFR, OBSL1, HIC2, HOPX, PLD2, TULP3, HTR3E, COQ7, DTWD2, ATG2A, HOGA1, ZNF513, CANT1, MPV17L2, ARNT2, CDC42BPB, EPHA5, FOXK1, RPS6KL1, SLC25A33,
IBA57, MYDGF, TRIP6, CYP4A22, SCGB2A1, LRRC52, HADHB, MRPL13, PPEF1, GCM2, ZSCAN31, GORAB, APOD, EBF4, PRICKLE1, RAB5C, HAPLN4, PIAS1, SIGLEC12, PRDM7, FBXW7, TSPAN3, GLT8D1, BOD1, SYNGR1,
KCNE5, KRT79, MTRFR, ERICH1, PLCD1, TMEM79, MFSD11, SLC33A1, MMP17, TTC23L, AP5S1, DPPA2, COA6, NCR3LG1, TIMMDC1, TECPR1, TMPPE, NKTR, CDRT15L2, HNRNPF, NDUFA1, SKIL, GOLPH3L, NDUFAF4, WHAMM,
PRSS50, AQP2, SLC22A3, ZSCAN18, BORCS8, MPDU1, RB1, RER1, CXCL14, SMIM12, RAET1L, STRN4, TSPYL6, RAC2, ACP7, SLC25A19, USP21, RCOR2, TLR4, ASB15, KREMEN1, LXN, PDE12, NECTIN4, MRM2,
ESYT2, ANKRD11, TMEM71, PCDHGA2, TCEA2, WDFY2, SAFB2, PPP1R13B, OR6C1, DPEP1, BOD1L1, CALR, KGD4, RAB40A, DOCK4, DPY19L4, ANXA7, DGKG, LRRC8B, CBX1, ZP3, MRPL30, LILRB5, CHDH, ZNF226,
CS, APC, WDR35, TRABD2B, NSG2, ATAD3A, CYP2C18, ASS1, PCDHGB6, HRH3, CASR, MIX23, SULT2B1, CTBP2, TOM1, TCTA, RIMS3, ZBTB10, ADAMTS14, CTSH, SLC25A51, GATAD2A, TNFRSF25, FAM131A, MAF1,
ABCA3, RGL3, NR1I2, CALY, UTS2R, CHRM1, ACCSL, LONRF1, NOS1AP, P4HB, POMGNT1, KIF21B, F11R, CTIF, NUP58, MTRF1L, PPP1R13L, CTRB2, NDUFS7, FUBP1, PRAMEF20, PFKFB4, ST3GAL5, ATXN1L, ARF1,
ZGPAT, SELENBP1, CBY1, TRPV5, KEAP1, SCGB2A2, SLC11A2, CARD19, TLCD2, ELK1, CCNT1, RBCK1, FOLH1, ERMARD, PDS5B, ATP5MGL, FBXL15, PCNX3, AQP9, RCOR1, CBX4, CPNE7, KMT5C, FAM216B, TPRG1L,
RAB29, PMFBP1, KCNA5, TSPAN33, ASPDH, HIGD2A, GLO1, TDRD10, FNDC3B

Link: https://depmap.org/portal/cell_line/ACH-000633
